# BL6323 (ABL1)

Organism: Homo sapiens
Source: Harmonizome dataset NURSA Protein Complexes
Set type: protein complex
Association: protein-protein complex associations by identification of protein in complex recovered using IP-MS
Measurement: protein complex by immuno-precipitation followed by mass spectrometry

Genes (118):
- SF3B2 (splicing factor 3b subunit 2)
- NUCLEOLIN (nucleolin multifunctional protein)
- KLHDC10 (kelch domain containing 10)
- RAVER1 (ribonucleoprotein, PTB binding 1)
- RPS6 (ribosomal protein S6)
- EEF1A1 (eukaryotic translation elongation factor 1 alpha 1)
- RFC4 (replication factor C subunit 4)
- ACTL6A (actin like 6A)
- TOP2B (DNA topoisomerase II beta)
- HNRNPK (heterogeneous nuclear ribonucleoprotein K)
- TOP1 (DNA topoisomerase I)
- TUBA3E (tubulin alpha 3e)
- TUBB4B (tubulin beta 4B class IVb)
- EEF1A2 (eukaryotic translation elongation factor 1 alpha 2)
- HNRNPU (heterogeneous nuclear ribonucleoprotein U)
- DCD (dermcidin)
- PBRM1 (polybromo 1)
- HSPB1 (heat shock protein family B (small) member 1)
- CEP131 (centrosomal protein 131)
- RPL10A (ribosomal protein L10a)
- NOP2 (NOP2 nucleolar protein)
- EXOSC8 (exosome component 8)
- MATR3 (matrin 3)
- HSPA5 (heat shock protein family A (Hsp70) member 5)
- DDX41 (DEAD-box helicase 41)
- ARAP2 (ArfGAP with RhoGAP domain, ankyrin repeat and PH domain 2)
- CSTF2T (cleavage stimulation factor subunit 2 tau variant)
- EBNA1BP2 (EBNA1 binding protein 2)
- RFC2 (replication factor C subunit 2)
- MTREX (Mtr4 exosome RNA helicase)
- RPS3 (ribosomal protein S3)
- YWHAG (tyrosine 3-monooxygenase/tryptophan 5-monooxygenase activation protein gamma)
- NOLC1 (nucleolar and coiled-body phosphoprotein 1)
- YWHAE (tyrosine 3-monooxygenase/tryptophan 5-monooxygenase activation protein epsilon)
- EEF1G (eukaryotic translation elongation factor 1 gamma)
- PCBP2 (poly(rC) binding protein 2)
- PHF14 (PHD finger protein 14)
- NAT10 (N-acetyltransferase 10)
- TUBB (tubulin beta class I)
- ABL2 (ABL proto-oncogene 2, non-receptor tyrosine kinase)
- NELFE (negative elongation factor complex member E)
- NELFB (negative elongation factor complex member B)
- CCAR2 (cell cycle and apoptosis regulator 2)
- GRHPR (glyoxylate and hydroxypyruvate reductase)
- TUBB6 (tubulin beta 6 class V)
- DDX3Y (DEAD-box helicase 3 Y-linked)
- UBQLN4 (ubiquilin 4)
- GATAD2B (GATA zinc finger domain containing 2B)
- HSPA9 (heat shock protein family A (Hsp70) member 9)
- VIM (vimentin)
- HSPA6 (heat shock protein family A (Hsp70) member 6)
- YWHAZ (tyrosine 3-monooxygenase/tryptophan 5-monooxygenase activation protein zeta)
- PRDX1 (peroxiredoxin 1)
- DDX21 (DExD-box helicase 21)
- ACTG1 (actin gamma 1)
- NUMA1 (nuclear mitotic apparatus protein 1)
- KHSRP (KH-type splicing regulatory protein)
- NADSYN1 (NAD synthetase 1)
- TCOF1 (treacle ribosome biogenesis factor 1)
- SRRM2 (serine/arginine repetitive matrix 2)
- GTF2I (general transcription factor IIi)
- RPA2 (replication protein A2)
- EXOSC4 (exosome component 4)
- FLACC1 (flagellum associated containing coiled-coil domains 1)
- H1-6 (H1.6 linker histone, cluster member)
- HSP90AA1 (heat shock protein 90 alpha family class A member 1)
- EXOSC2 (exosome component 2)
- EXOSC6 (exosome component 6)
- RPS4X (ribosomal protein S4 X-linked)
- VCL (vinculin)
- HDAC1 (histone deacetylase 1)
- H1-2 (H1.2 linker histone, cluster member)
- RARS1 (arginyl-tRNA synthetase 1)
- RPL8 (ribosomal protein L8)
- NPM1 (nucleophosmin 1)
- RPS8 (ribosomal protein S8)
- TUBB2A (tubulin beta 2A class IIa)
- RPL7A (ribosomal protein L7a)
- FHL3 (four and a half LIM domains 3)
- RPL17 (ribosomal protein L17)
- FUBP1 (far upstream element binding protein 1)
- DDX5 (DEAD-box helicase 5)
- CDC5L (cell division cycle 5 like)
- HNRNPR (heterogeneous nuclear ribonucleoprotein R)
- STRIP1 (striatin interacting protein 1)
- ABL1 (ABL proto-oncogene 1, non-receptor tyrosine kinase)
- HSPA2 (heat shock protein family A (Hsp70) member 2)
- DDB1 (damage specific DNA binding protein 1)
- EEF1D (eukaryotic translation elongation factor 1 delta)
- CHERP (calcium homeostasis endoplasmic reticulum protein)
- RPL13 (ribosomal protein L13)
- RPL21 (ribosomal protein L21)
- MAD1L1 (mitotic arrest deficient 1 like 1)
- LMNA (lamin A/C)
- RPS4Y1 (ribosomal protein S4 Y-linked 1)
- EXOSC10 (exosome component 10)
- DARS1 (aspartyl-tRNA synthetase 1)
- MYH9 (myosin heavy chain 9)
- SHANK3 (SH3 and multiple ankyrin repeat domains 3)
- HCFC1 (host cell factor C1)
- HSPA1B (heat shock protein family A (Hsp70) member 1B)
- SMARCA5 (SNF2 related chromatin remodeling ATPase 5)
- KIF1C (kinesin family member 1C)
- PRR14L (proline rich 14 like)
- HSP90AB1 (heat shock protein 90 alpha family class B member 1)
- RAB5B (RAB5B, member RAS oncogene family)
- HSPA8 (heat shock protein family A (Hsp70) member 8)
- TOP2A (DNA topoisomerase II alpha)
- YWHAQ (tyrosine 3-monooxygenase/tryptophan 5-monooxygenase activation protein theta)
- PCMT1 (protein-L-isoaspartate (D-aspartate) O-methyltransferase)
- CSTF3 (cleavage stimulation factor subunit 3)
- POLR2E (RNA polymerase II, I and III subunit E)
- ALYREF (Aly/REF export factor)
- DDX17 (DEAD-box helicase 17)
- PUF60 (poly(U) binding splicing factor 60)
- U2AF1 (U2 small nuclear RNA auxiliary factor 1)
- CTHRC1 (collagen triple helix repeat containing 1)
- SH2B1 (SH2B adaptor protein 1)
